Glutamate receptor ionotropic NMDA 1 (NMDAR1)
Therapeutic Target Database, successful target

Gene: GRIN1
Synonyms: NmethylDaspartate receptor subunit NR1; NMDR1; NMD-R1; N-methyl-D-aspartate receptor subunit NR1; Glutamate receptor ionotropic, NMDA 1; Glutamate [NMDA] receptor subunit zeta1; Glutamate [NMDA] receptor subunit zeta-1; GluN1
Class: Glutamate-gated ion channel
Function: Channel activation requires binding of the neurotransmitter glutamate to the epsilon subunit, glycine binding to the zeta subunit, plus membrane depolarization to eliminate channel inhibition by Mg(2+). Sensitivity to glutamate and channel kinetics depend on the subunit composition. Component of NMDA receptor complexes that function as heterotetrameric, ligand-gated ion channels with high calcium permeability and voltage-dependent sensitivity to magnesium.

Drugs by highest clinical status
Approved: Cycloserine (inhibitor)
Phase 4: D-Serine (inhibitor)
Phase 2: ELIPRODIL (inhibitor)
Phase 1: NBQX (inhibitor)
Discontinued in Phase 2: YM-90K (inhibitor)
Terminated: AM-92016 (inhibitor); RPR-104632 (inhibitor); L-698532 (inhibitor); L-695902 (inhibitor); L-701324 (inhibitor); L-687414 (inhibitor); MDL-105519 (inhibitor); DIZOCILPINE (inhibitor); L-698544 (inhibitor); L-689560 (antagonist); SPERMINE (inhibitor)
Investigative: 5,7-Dichlorokynurenic Acid (inhibitor); 5,7-Dichloro-1,4-dihydro-quinoxaline-2,3-dione (inhibitor); 5,7-Dibromo-1,4-dihydro-quinoxaline-2,3-dione (inhibitor); 5,6,7-Trichloro-1,4-dihydro-quinoxaline-2,3-dione (inhibitor); Cycloleucine (inhibitor); 6,7-Dichloro-1,4-dihydro-quinoxaline-2,3-dione (inhibitor); 3-Carbamoyl-6-chloro-1H-indole-2-carboxylic acid (inhibitor); 6-Methoxy-2-(4-phenoxy-benzyl)-1H-benzoimidazole (inhibitor); 2-(4-Phenoxy-benzyl)-3H-benzoimidazol-5-ylamine (inhibitor); 2-(4-Phenoxy-benzyl)-1H-benzoimidazole (inhibitor); 2-(4-Phenoxy-benzyl)-3H-benzoimidazol-5-ol (inhibitor); 4-[2-(4-Phenyl-butoxy)-ethyl]-phenol (inhibitor); 4-[2-(3-Phenyl-propylamino)-ethyl]-phenol (inhibitor); 4-[2-(4-Benzyl-piperidin-1-yl)-ethoxy]-phenol (inhibitor); Phenethyl-(4-phenyl-butyl)-amine (inhibitor); 4-Benzyl-1-(2-phenoxy-ethyl)-piperidine (inhibitor); 6-Nitro-2-(4-phenoxy-benzyl)-1H-benzoimidazole (inhibitor); 4-[2-(4-Phenyl-piperidin-1-yl)-ethoxy]-phenol (inhibitor); 4-Benzyl-1-phenethyl-piperidine hydrochloride (inhibitor); 2-(4-Phenoxy-benzyl)-3H-benzoimidazol-4-ol (inhibitor); Phenethyl-(3-phenyl-propyl)-amine (inhibitor); 4-{2-[Ethyl-(4-phenyl-butyl)-amino]-ethyl}-phenol (inhibitor); 4-Bromo-3-hydroxy-1H-quinolin-2-one (inhibitor); H-Gly-dmP-Glu-OH (inhibitor); (R)-2-Amino-7-phosphono-heptanoic acid (inhibitor); 3-Hydroxy-7-nitro-1H-benzo[b]azepine-2,5-dione (inhibitor); TRANSTORINE (inhibitor); 3-Hydroxy-8-methyl-1H-benzo[b]azepine-2,5-dione (inhibitor); 4-[2-(5-Phenyl-pentylamino)-ethyl]-phenol (inhibitor); Nle-Pro-Glu (inhibitor); Ala-Pro-Glu (inhibitor); N,N'-Bis-(4-ethyl-phenyl)-guanidine (inhibitor); 8-Bromo-3-hydroxy-1H-benzo[b]azepine-2,5-dione (inhibitor); Phe-Pro-Glu (inhibitor); 4-[3-(4-Phenyl-butylamino)-propyl]-phenol (inhibitor); 4-[2-(6-Phenyl-hexylamino)-ethyl]-phenol (inhibitor); N,N'-Bis-(4-isopropyl-phenyl)-guanidine (inhibitor); 6,7-Dichloro-3-hydroxy-1H-quinazoline-2,4-dione (inhibitor); H-Gly-D-dmP-Glu-OH (inhibitor); 6-Chloro-1,4-dihydro-quinoxaline-2,3-dione (inhibitor); 8-Ethyl-3-hydroxy-1H-benzo[b]azepine-2,5-dione (inhibitor); (+)-HA966 (agonist); (R)-2-Amino-5-phosphono-pentanoic acid (inhibitor); 4-[3-(5-Phenyl-pentylamino)-propyl]-phenol (inhibitor); Gly-Pip-Glu (inhibitor); 4-Bromo-5,7-dichloro-3-hydroxy-1H-quinolin-2-one (inhibitor); N,N'-Bis-(4-butoxy-phenyl)-guanidine (inhibitor); 5,7-Dichloro-3-hydroxy-1H-quinazoline-2,4-dione (inhibitor); 4-Chloro-3-hydroxy-1H-quinolin-2-one (inhibitor); 4,5,7-Trichloro-3-hydroxy-1H-quinolin-2-one (inhibitor); 6-Nitro-1,4-dihydro-quinoxaline-2,3-dione (inhibitor); N-(2-methoxybenzyl)cinnamamidine (inhibitor); 3-Hydroxy-6-methyl-1H-benzo[b]azepine-2,5-dione (inhibitor); 5,7-Dichloro-4-hydroxy-3-phenyl-1H-quinolin-2-one (inhibitor); 8-Fluoro-3-hydroxy-1H-benzo[b]azepine-2,5-dione (inhibitor); AP-7 (inhibitor); Gly-Hyp-Glu (inhibitor); 5,7-Dinitro-1,4-dihydro-quinoxaline-2,3-dione (inhibitor); PHENCYCLIDINE (inhibitor); 3-Benzoyl-7-chloro-4-hydroxy-1H-quinolin-2-one (inhibitor)
Investigative: 4-hydroxy-5-phenylthieno[2,3-b]pyridin-6(7H)-one (inhibitor); N,N'-Bis-(4-butyl-phenyl)-guanidine (inhibitor); (D)-Ala-Pro-Glu (inhibitor); 3-Hydroxy-1H-benzo[b]azepine-2,5-dione (inhibitor); Gly-Amp-Glu (inhibitor); N,N'-Bis-(4-sec-butyl-phenyl)-guanidine (inhibitor); Benzyl 4-aminobutyl(3-aminopropyl)carbamate (inhibitor); 8-Chloro-3-hydroxy-1H-benzo[b]azepine-2,5-dione (inhibitor); 4-[2-(4-Phenyl-butylamino)-ethyl]-phenol (inhibitor); 3-phenyl-4-hydroxyquinolin-2(1H)-one (inhibitor); N,N'-Bis-(4-hexyl-phenyl)-guanidine (inhibitor); Gly-b7Pro-Glu (inhibitor); 4,6-Dichloro-1H-indole-2-carboxylic acid (inhibitor); [3H]CPP (antagonist); 1,3-ditolylguanidine (inhibitor); RPR-118723 (inhibitor); 7-chloro-3-hydroxyquinazoline-2,4-dione (inhibitor); 2-Methylamino-succinic acid(NMDA) (inhibitor); [3H]MDL105519 (antagonist); [3H]CGP39653 (antagonist); 2-Pyridin-4-yl-1,2,3,4-tetrahydro-isoquinoline (inhibitor); homoquinolinic acid (agonist); [3H]dizocilpine (antagonist); CGP61594 (antagonist); (RS)-(tetrazol-5-yl)glycine (agonist); 4-(3,4-Dihydro-1H-isoquinolin-2-yl)-quinoline (inhibitor); [3H]CGS19755 (antagonist); L-aspartic acid (agonist); DNQX (inhibitor); D-aspartic acid (agonist)
